Organism: Caenorhabditis elegans
Source: Alliance of Genome Resources disease annotations
Evidence codes: IEA electronic annotation

Associated genes (7):
- coh-1 (Rad21/Rec8-like protein C-terminal eukaryotic domain-containing protein;Rad21_Rec8 domain-containing protein): implicated via orthology, IEA based on MCD1 (Sce), rad21a (Dre)
- evl-14 (Cnd1 domain-containing protein): implicated via orthology, IEA based on Pds5a (Mmu)
- him-1 (Structural maintenance of chromosomes protein 1): implicated via orthology, IEA based on smc1al (Dre)
- mau-2 (Maternal uncoordinated protein 2): implicated via orthology, IEA based on MAU2 (Hsa)
- scc-1 (Sister chromatid cohesion protein 1): implicated via orthology, IEA based on MCD1 (Sce), rad21a (Dre)
- scc-2 (Nipped-B-like protein scc-2): implicated via orthology, IEA based on NIPBL (Hsa); IEA based on NIPBL (Hsa), Nipped-B (Dme), nipblb (Dre)
- smc-3 (Structural maintenance of chromosomes protein 3): implicated via orthology, IEA based on smc3 (Dre)

Further genes annotated to more specific terms (1):
bet-1

Disease: Cornelia de Lange syndrome
A syndrome that is characterized by slow growth before and after birth, intellectual disability that is usually severe to profound, skeletal abnormalities involving the arms and hands, and distinctive facial features.
Identifier: DOID:11725
Synonyms: BDLS; Brachmann De Lange syndrome; CDL; CDLS; de Lange's syndrome; de Lange syndrome
Parent terms: is a monogenic disease; is a chromosomal disease; is a intellectual disability; is a syndrome; is a Multiple Abnormalities
Child terms with annotated genes: Cornelia de Lange syndrome 6 (1); Cornelia de Lange syndrome 1 (1); Cornelia de Lange syndrome 2 (1); Cornelia de Lange syndrome 3 (1); Cornelia de Lange syndrome 4 (2)
